Organism: Homo sapiens
Source: Enrichr library Epigenomics Roadmap HM ChIP-seq
Set type: genes marked by a histone modification in a cell type, from ChIP-seq
Resource: http://www.roadmapepigenomics.org/

Genes (1030):
MPZL1 LAMB2 PTX3 INSM1 GJD4 GABRA4 SCTR IGFBP3 TRPM8 AIF1L SYNC KCNK15 WTIP BCAM DGKZ TNFRSF10A TCEA3 CCL3 KCNMA1 CNTN5 TBC1D16 TNP1 CHRNB2 SDC1 CLEC6A
OTOGL LRRTM1 PRSS57 INSRR PREX2 PDE3A SRPX TBX5 NCAM2 CCDC63 PDGFRB GABRA2 USP43 HTRA3 CFTR PODXL IFITM10 ULK2 VSNL1 BMP7 LILRB5 FBLIM1 SLC6A2 NPY RBM47
ZNF629 TMOD2 FOXA3 MEP1B EDARADD EML6 EYA1 FIGN MOS CGREF1 LHCGR NOL3 PLXDC2 CLCN4 TJP2 AKR7A3 RNASE12 OR10H5 CELF6 TMEM51 MAP2 CALB2 CACNB2 IFNA8 CCL3L1
MERTK FBXL7 FGF10 COL24A1 CPNE7 PDK4 GSX2 KCTD3 RTP2 PRRG4 SCGB3A1 SALL2 OR10H2 RAB3IL1 SVEP1 ITGB8 SORCS3 PEX5L ASTN2 CHST9 ANKUB1 FBN2 CDC14B IGLL5 CTSE
CA3 ZNF205 PLEKHA6 OR51D1 NR1I3 NEBL ZNF804A DCHS1 IL18 PLOD2 GRIN2D FOS TMEM125 ADARB2 MDFI SULF2 ADCY8 CLVS2 EVC2 KCNJ18 KRTAP9-9 LILRA1 ADCY6 GSC ZNF804B
CELSR3 CCDC3 FKBP9 OR10A5 AP3B2 STOX1 MAPK12 ZNF608 SLC5A7 COL4A5 S1PR5 TMEM215 FAM184B CDH2 RAPH1 GPR25 BEAN1 PRDM12 FGF20 HTR1B CALD1 CPNE5 NLGN2 HDAC9 SHISA8
PTPRB AK4 SHC3 CDC14C LRRK2 PDGFD ATOH1 ZNF728 GPT2 PNMT GPR160 ZNF365 KLHL35 FER FAM181A COL7A1 NKAIN3 PTPRD RNASE2 OR10H1 NMUR1 EPHA6 NKAIN1 MSI1 GJB3
ANGPTL2 LPAR3 RSPO1 RXRA ZFPM2 LILRA4 CNN1 CATSPERB GNAS-AS1 UNC5B IGFBP2 BIN1 DPF3 ZNF462 MMP2 MDGA2 SLC22A3 LILRA5 B3GNT7 STC1 NRG3 HS6ST3 GOLIM4 SLC34A2 SPATA6
KITLG JUP WFS1 STAP1 TRIM71 TPD52L3 PTGER2 ECHDC3 MYOF RASL10B GIP DPYSL3 L3MBTL1 PPL COXFA4L2 COL5A2 SNX16 ECT2L TIMP2 FMNL2 TET1 COL8A1 HECW1 CTNND2 CABLES1
CLDN11 STX1B MOCS1 FAT1 HAP1 TMEM229A GAL TMEM74 COMMD3-BMI1 IFNA21 BTBD3 SEMA5A ZBTB7C UGT1A6 IL13RA1 KCNJ2 PDGFC IL22RA1 KIAA1217 CCDC85A GRIA4 KLK11 RAG1 FGG NKAIN2
DRC11 FNIP2 ADAMTS12 SLC5A8 DOK5 CCDC40 RBM24 ARHGEF10L MIR193B RHBDL3 DOC2B AKR7A2 KCNJ12 MTUS1 KRTAP4-1 OR12D1 FRMD5 TAC3 NXPH1 PLA2G2D GAS7 F11 BACE1 DSCAM KRTAP9-2
SIK1 PDE4DIP CAMK1G POPDC1 DPY19L2 NPBWR1 CIB4 SERPINE1 TMEM132D PALM3 UNCX ELOVL7 SLC22A23 RASEF SLIT3 DLG5 HES5 PACSIN3 SKOR1 NKX6-3 BASP1 DOK7 UPK3A HTR3A GJB6
THY1 NCAN TBC1D8B CHRNE RASD2 RASGEF1B SLC4A10 MAK SFTPD EPB41L3 ARK2C MMP24 KCNF1 HOTAIRM1 IFNA16 RRAGD LRRC18 LMOD1 ZFYVE9 ZNF726 SORBS3 MMD2 OSBPL1A ZC3H12C ZNF853
IFNA1 PDZRN4 DGKK ZFHX4 RAB3C AADAT CDH11 ZNF595 CSPG4 ZNF221 SNX12 PALLD ADAMTS9 HES7 KRTAP9-6 SFRP5 WDFY3 TMED11P STEAP3 PDZK1 PCDHA13 PRRG1 AMPH SHISA3 OR8A1
UTS2R RAB42 AGXT2 THSD7A CHAD JAG2 NGF ESX1 ZNF423 IRX6 GNA14 SLC9A3 TAS2R39 BMP8B PDZK1P1 CXXC4 SH3GL2 GRHL1 CD302 ACE CACNG4 UNC80 ABO IL25 GPR31
MAGI2 PID1 MPPED2 JAM2 DACH2 LRRC4 SDK2 FAM131C GPX3 IFNA7 ADAMTS19 EPHA5 TMEM144 SACS HOXA1 ST3GAL6 PCDHAC1 ZNF708 LRP3 IFT43 KCNN2 NEUROG2 KSR2 SOS2 GLS2
LAMA5 ANPEP NOVA1 SCN9A IL1RAPL2 RBP1 FBLN5 NPTXR KRTAP3-3 LGALS3 KCNMB4 RASL10A GUCY1A2 CDH6 CMTM2 KLHL29 NANOS2 GSN KCNE3 CDC50B KBTBD11 SCGB1C2 HAS2 IFNA5 DACT1
SYN1 SEC14L2 CNRIP1 PLAUR ARX PATE4 MATN3 ZNF716 KIRREL3 OLFM1 OR3A1 ZNF490 DIXDC1 SMAD9 LCE1B OSBPL10 USP46 GRB7 CTSG TEX9 GATA2 IFNA2 CPNE6 EGFL6 LCE1F
SP7 CCL3L3 GABRA5 ZFHX3 LRRC15 TMEM130 OR4B1 ANO5 TREM2 RPRML MAPRE3 RAB26 PBX1 OR12D2 ADAM12 NEIL1 OR10P1 ELAVL4 IFNA17 PDE1C EGFLAM DPT KLK1 NEURL1B CPN1
PRR16 CHL1 HOMER3 TRIM2 PCDHB7 ARHGAP36 CLDN1 GRIN3A SLC44A5 LILRB2 RANBP17 RASSF8 KCNQ4 KIF17 CHRNB4 RGS6 RASD1 AKR7L LRIG3 CAPN8 RALYL TLL1 CNR1 LMTK1 RGL3
QRFPR SNX7 SH3PXD2B SHISA6 FMN2 TSPAN3 LRIT2 CHST13 HRNR SAV1 NKX1-2 TMEM196 LRP1 SLC16A11 RNF150 TNS3 C1QTNF4 BOC ANKK1 GNG13 RFX6 LILRB1 VSIG10 GRIK2 ASB4
MFAP2 GLI3 IFNA4 INSR SH3BP4 COL25A1 KCNS2 SFMBT2 NPY2R DYSF AEBP1 TMPRSS2 LILRA3 GMNC RELN POLR2F LINGO1 SLC25A21 THRB MITF PVR BCAR3 NFIX DLL4 VIPR2
DLGAP4 MS4A1 MEIS1 NEFM CCL18 UST NDRG4 PSTPIP2 AR CYP7B1 EDAR NOS1 MIR130A IFNA14 MYRIP PIGZ TMEM145 KRTAP7-1 MIR34C ISM2 WNT5B SOX11 SYT17 FREM2 LAMB1
SLC37A2 WLS GPR158 CPZ PDE10A RBPMS2 CDC42BPB OPCML NRP2 SLC7A2 SOWAHC KCNT2 GFOD1 SNAP25 SEC14L5 MFAP5 FBP1 OTP LRRC4B EBI3 TMEM26 CARTPT NME5 CRIM1 SOSTDC1
BMP8A FEZF2 PSD2 ARHGAP22 SLC40A1 FREM3 PCDHB2 SOX3 MS4A6A PTGER1 CNFN LCE1C PLA2G4A LAMC3 ANGPT1 SLITRK1 TCERG1L DACH1 PRKD1 CDA SPTBN4 CST3 PRKACB PIK3R3 PHLDA2
PPM1L KCNB2 SEMA6D ESRRG CAMSAP3 SLIT2 RCAN2 B4GALNT3 ME3 SYTL2 FOXJ1 HCN2 A4GALT ZFR2 ZNF718 ERAS EFEMP1 KRTAP9-7 ME1 HIVEP3 NKAPL NKX6-2 NETO2 ELAVL2 DOK6
CDH3 GHR ZMAT4 SMO CDX4 KIRREL2 PIEZO2 TMC3 FAM167A ADAM6 DPY19L2P1 CLIC4 GALNT9 KHDRBS3 WFDC9 SCGB1C1 INSL5 CYP2S1 THNSL2 GNG11 CLDN9 ADAMTS16 PCDH7 DNMT3B CHRDL2
SERPINA11 TSPAN13 SNX22 PROK1 DGAT2 OVOL1 CD70 CRLF1 KRTAP9-4 ALDH7A1 SH3PXD2A PROS1 TBXA2R CCR10 KLHL10 ANGPTL4 DRD4 KIFC3 SPRY2 HRG DCLK1 DENND5A NDP RNF180 PTGS2
OR52D1 CRISPLD2 PCDH8 MS4A6E NPPB CACNB4 CNTNAP1 CST6 OVOL2 HSD17B14 UNC5C CHSY3 SLC35F4 EYA2 APP CYB561 BPIFB1 XKR4 NPPC MAPK8IP1 TNFRSF10D CRHBP LTBP2 CYP19A1 PTPRN2
MAP3K15 FAT4 GRXCR2 SPIRE2 TTPA PPP1R26 KCNK12 SLC1A2 PRKCG TBX3 AGR2 RASL12 PTPRU KCNH4 CLDN5 HEYL RARRES1 CELF4 PLSCR4 SLC27A2 DDIT4L BST1 PDGFA PADI4 FER1L6
SERPINB6 FGB S100B FOSL1 LALBA FNDC5 ROR2 TANC1 RNF157 ATP1B2 B3GNT3 LRFN5 ESYT3 IFNA6 HSPG2 CPVL MMP16 ASAP2 IRX4 PZP PLXND1 HFM1 MIR346 TTC34 SLC18A3
TRPC4 LCE1E DOCK3 RND3 RPRM NR3C2 KY GGN CLIP2 ST6GALNAC2 EREG STOX2 MID2 MOB3B NEGR1 EPHA7 XKR7 SLC25A27 KLHL13 VAV2 TEF HUNK KCNJ6 MADCAM1 MIR802
CDHR4 ART1 PTPRT ARHGEF37 LRAT SLC6A15 ZNF117 IL17C GDF10 SLC6A12 FBLN2 EVC GRIA1 NPR3 TRIM9 LIN7A MME BSN LRRC2 GPR156 HAO2 CNTN4 FBXO17 DDAH1 PRKAA2
ARHGAP42 OPRD1 SNAP91 FLT4 MGAT3 CHRDL1 PCDHB14 ZNF284 CADPS2 BTG4 NPB ADAMTS20 RUNDC3A DPPA4 ANKRD50 ITGA11 DSG2 THBS2 SOX2 COL4A6 PAM EGFEM1P NOBOX STXBP1 SH3GL3
KLRG2 LRRC38 CHPT1 CLIC5 RAB32 SPINT1 GJB5 SLC17A1 KRTAP9-3 NETO1 KCNQ5 RYR2 TRIM58 LRRC3B SPTBN1 SYT10 NALCN HIC1 NT5C1A OGFRL1 SHROOM3 BAIAP3 BSND PLAGL1 ABCC3
DPY19L2P2 DUSP19 FBXO27 SV2A MEOX2 ABCG2 TNFRSF11B ARMCX5-GPRASP2 USP2 CER1 RASAL2 PARM1 GAS2L1 SLC7A14 RASIP1 SHC2 SCEL FLNC IQSEC1 PLEKHD1 SNCAIP UPB1 SERTM1 EXOC3L2 CPLX3
EDIL3 ADRB3 PTGR1 DBN1 NOL4 SLC7A3 RPS6KA2 SEMA3B LRRN1 IL11 NYAP2 KCNA4 DAB2 WDR72 CGNL1 MESP2 DNAH9 OCRL NOTO CD22 OR10V1 CYP26A1 TNFAIP6 CTNNA3 C1QL1
OPRK1 OR10T2 PCDHAC2 TPM3 RNASE3 TMEM181 B3GAT2 JMJD1C SYNE1 GPR153 CDH1 DKK2 LYPD1 MCAM GPRC5C NEXN IGLL1 TMEM235 FAM135B KRTAP9-8 SPR SRSF12 IFNA10 CDKL1 MOK
GFI1 PENK UGGT2 ZBED3 PIR MRGPRF SYNPR B3GAT1 LAD1 TUBB4A FAM151B LPAR1 GRID1 CRNN NOTUM GPRASP2 OR10A2 CHGA ETNK2 PHACTR1 NHSL2 TSPAN12 DYNC1I1 NPW NEK5
LYSMD2 TNFRSF10C DOCK8 NRG1 FERD3L ZNF732 NAV1 ZNF90 ZBTB47 FAM171A2 CDH17 SLC24A2 TP53I11 AK4P3 MYO7B VWA5B1 DOCK1 TM6SF2 PAWR ARHGAP6 SNX32 TMPRSS12 BMI1 FAT2 WDR17
CXCL14 IFNA13 CTSF ARHGAP20 SPZ1 ACTL6B FGF12 ARL5C LILRA2 TMEM179 P4HA3 C2CD4C ENTPD3 NDST3 TNFRSF10B RSPO3 ROBO2 RAB11FIP4 ZBTB16 ADAMTS3 LRP12 LILRA6 SPECC1 GPM6B COL6A5
CLDN25 TMEM45B GAS2L2 FAM20C GOLM1

Gene list: H3K27me3 CD4+ CD25+ CD127- Treg Primary Cells
